ZNF764
Homo sapiens, Enrichr library BioPlex 2017

Set type: proteins that physically interact with the named protein or belong to its complex
Resource: http://bioplex.hms.harvard.edu/

Genes (29):
CBX5 CYP24A1 ERBIN GNE GTF3C1 GTF3C2 GTF3C3 LASP1 MDM2 MYO1E NEBL OBSL1 PPP2CA RPS27A SH3KBP1 SH3PXD2A SH3PXD2B SMARCAD1 SNX18 SUFU TRAF7 TRIM24 TRIM27 TRIM28 TRIM39
TRIM41 USP34 VWCE ZNF316
